Organism: Saccharomyces cerevisiae S288C
Source: Gene Ontology annotations
Aspect: molecular function
Evidence codes: IEA electronic annotation; IMP mutant phenotype

Genes annotated directly (1):
- COQ6 (putative N,N-dimethylaniline monooxygenase COQ6): enables, IMP PMID:21944752; IEA

GO term: 4-hydroxy-3-all-trans-polyprenylbenzoate oxygenase activity
Catalysis of the reaction: 4-hydroxy-3-all-trans-polyprenylbenzoate + 2 H+ + O2 + 2 reduced [2Fe-2S]-[ferredoxin] = 3,4-dihydroxy-5-all-trans-polyprenylbenzoate + H2O + 2 oxidized [2Fe-2S]-[ferredoxin].
Identifier: GO:0106364
Parent terms: is a oxidoreductase activity, acting on paired donors, with incorporation or reduction of molecular oxygen, reduced iron-sulfur protein as one donor, and incorporation of one atom of oxygen
